# negative regulation of mitochondrial DNA replication

Organism: Homo sapiens
Source: Gene Ontology annotations
Aspect: biological process
Evidence codes: IDA direct assay; IMP mutant phenotype

Any process that decreases the rate, frequency or extent of the process in which new strands of DNA are synthesized in the mitochondrion.

Genes annotated directly (1):
- LIG3 (DNA ligase 3): involved in, IMP PMID:21878356

Complexes and other annotated entities (1):
- hsa-miR-155-5p: involved in, IDA (occurs in fibroblast) PMID:25869329

Identifier: GO:0090298
Parent terms: is a regulation of mitochondrial DNA replication; is a negative regulation of mitochondrial DNA metabolic process; is a negative regulation of DNA-templated DNA replication
Regulates: negatively regulates mitochondrial DNA replication
